# negative regulation of MAPK cascade (GO:0043409)

Organism: Caenorhabditis elegans
Source: WormEnrichr library GO Biological Process GeneRIF Predicted zscore
Set type: genes predicted for the term from their co-expression with genes already linked to it

Genes (200):
ttr-33, grd-13, F53A10.2, madd-2, hmr-1, unc-70, ldb-1, cdh-4, nhr-25, ags-3, let-19, tni-1, lrp-1, pxd-1, set-16, nhr-19, crb-1, pqn-18, fbn-1, spv-1, Y53G8AM.8, dnj-27, C16H3.3, C18D11.1, dip-2,
hlh-30, bicd-1, fln-2, hum-7, ric-3, dod-6, frl-1, dbl-1, F13C5.5, cbp-1, lin-59, T19C3.4, sma-1, unc-73, pac-1, mlc-3, T03G6.3, lam-2, pat-2, egl-9, Y39G10AR.11, egl-19, dpy-21, tag-278, lam-1,
dmd-6, C09F9.2, twk-18, Y102A11A.2, tnc-2, sup-12, unc-68, nac-3, lam-3, R06A10.4, F46H5.4, ZC412.3, mig-38, anc-1, jph-1, F14F9.8, dsh-1, epi-1, lec-9, B0457.2, myo-6, pana-1, fipr-6, pqn-80, kpc-1,
unc-44, shn-1, sma-9, cdh-1, dys-1, kola-1, frm-5.1, math-41, sem-4, afd-1, daf-1, apl-1, mef-2, fos-1, syg-2, acy-1, ncx-3, zoo-1, lrp-2, F10G8.8, pxn-2, rcan-1, C06B8.7, C34F6.9, sym-1,
unc-96, jmjd-3.1, C05A9.2, rig-4, lin-17, hsp-12.2, cdgs-1, unc-112, vab-3, dpy-27, dig-1, cnc-8, twk-13, ddr-2, npr-23, fip-5, Y75B8A.6, T05F1.11, smp-1, grdn-1, ncam-1, pqn-42, ZC190.4, pha-4, M02E1.1,
Y97E10AR.1, uig-1, sup-37, unc-6, ptr-12, rsbp-1, ptp-4A2, noah-1, spc-1, magu-2, gei-8, pop-1, K09F5.6, F32D8.11, fipr-8, somi-1, ptrn-1, mig-15, lron-11, W06H8.6, crh-1, ceh-20, dpy-22, sup-1, bed-2,
Y64G10A.7, ipp-5, let-526, zfp-3, toca-1, din-1, tln-1, C11E4.6, F57G12.1, nsy-1, ebax-1, chd-3, ptp-1, snf-11, inx-5, C17H11.6, pqn-41, efn-2, noah-2, igcm-1, F49E2.5, ten-1, F39C12.1, gei-15, ptp-3,
vab-10, ltd-1, dlg-1, Y67D8C.9, Y54G2A.11, F57A8.1, asd-2, arrd-25, lin-39, rga-5, dlk-1, atg-2, F33G12.6, slc-25A29, bam-2, tnt-4, nhr-1, chd-7, dep-1, syd-2, rrc-1, osg-1, F26F12.3, B0034.1, T13H5.1
